regulation of postsynaptic specialization assembly
Rattus norvegicus, Gene Ontology annotations

Any process that modulates the frequency, rate or extent of postsynaptic specialization assembly, the aggregation, arrangement and bonding together of a set of components to form a postsynaptic specialization.

Identifier: GO:0099150
Parent terms: is a regulation of organelle assembly
Regulates: regulates postsynaptic specialization assembly
Child terms with annotated genes: regulation of postsynaptic density assembly (21)
Aspect: biological process
Evidence codes: EXP inferred from experiment; IBA biological aspect of ancestor; IDA direct assay; IEA electronic annotation; IEP expression pattern; IMP mutant phenotype; ISO sequence orthology

Genes annotated directly (10):
- Abl1 (ABL proto-oncogene 1, non-receptor tyrosine kinase): involved in, EXP (occurs in glutamatergic synapse; occurs in hippocampal formation) PMID:20220006; IDA (occurs in glutamatergic synapse; occurs in hippocampal formation) PMID:20220006; IMP (occurs in glutamatergic synapse; occurs in hippocampal formation) PMID:20220006
- Arhgef9 (Cdc42 guanine nucleotide exchange factor 9): involved in, IBA; ISO
- Eef1a1 (eukaryotic translation elongation factor 1 alpha 1): involved in, IDA (occurs in GABA-ergic synapse; occurs in hippocampal formation) PMID:23839781; IMP (occurs in GABA-ergic synapse; occurs in hippocampal formation) PMID:23839781; IEA
- Eef1a1l1 (eukaryotic translation elongation factor 1 alpha 1 like 1): involved in, IEA
- Eef1a1l2 (eukaryotic translation elongation factor 1 alpha 1 like 2): involved in, IEA
- Eef1a2 (eukaryotic translation elongation factor 1 alpha 2): involved in, IDA (occurs in GABA-ergic synapse; occurs in hippocampal formation) PMID:23839781; IMP (occurs in GABA-ergic synapse; occurs in hippocampal formation) PMID:23839781; IEA
- Gap43 (growth associated protein 43): involved in, IDA (occurs in GABA-ergic synapse; occurs in cerebral cortex) PMID:25755278; IMP (occurs in GABA-ergic synapse; occurs in cerebral cortex) PMID:25755278
- Nptxr (neuronal pentraxin receptor): involved in, ISO
- Nrxn1 (neurexin 1): involved in, ISO
- Wnt5a (Wnt family member 5A): involved in, IDA (occurs in glutamatergic synapse; occurs in hippocampal formation) PMID:19332546; IEP (occurs in glutamatergic synapse; occurs in hippocampal formation) PMID:19332546; IMP (occurs in glutamatergic synapse; occurs in hippocampal formation) PMID:19332546

Further genes annotated to more specific terms (20):
Prickle2 Il1rap Nlgn1 Caskin1 Sipa1l1 Grid2 Cbln1 Ptprd Fgfr1 Lrrtm2 Lats1 Lrfn1 Lrrtm1 Cript Ptk2b Lrrc4b Lrfn4 Ptprs Iqsec2 Prickle1
